Human bocavirus 1: curated Gene Ontology annotations
Source: UniProt-GOA
Evidence codes: EXP inferred from experiment; IDA direct assay; ISS sequence or structural similarity

A2-type glycerophospholipase activity (molecular function, GO:0004623)
- VP1 (Minor capsid protein VP1): enables, EXP PMID:17981142

ATP hydrolysis activity (molecular function, GO:0016887)
- NS1 (Initiator protein NS1): enables, ISS

host cell cytoplasm (cellular component, GO:0030430)
- VP1: located in, EXP PMID:20457462

host cell nucleus (cellular component, GO:0042025)
- VP1: located in, EXP PMID:20457462
- NS1: located in, EXP PMID:20457462
- NP1 (Non-structural protein NP-1): located in, EXP PMID:20457462; located in, EXP PMID:23388199

viral capsid (cellular component, GO:0019028)
- VP1: located in, IDA PMID:28331084
